Disease: autosomal dominant distal hereditary motor neuronopathy 10
Species: Homo sapiens
Database: Rat Genome Database disease ontology annotations
Description: An autosomal dominant distal hereditary motor neuronopathy that is characterized clinically by length-dependent motor neuropathy primarily affecting the lower limbs and that has material basis in heterozygous mutation in the EMILIN1 gene on chromosome 2p23.
Identifier: DOID:0081399
Synonyms: DHMN10; Distal Hereditary Motor Neuronopathy Type 10; distal hereditary motor neuronopathy type X; distal hereditary motor neuropathy 10; distal hereditary motor neuropathy type X; EMILIN-1-RELATED DISEASE
Parent terms: is a autosomal dominant distal hereditary motor neuronopathy
Evidence codes: IAGP association of genotype and phenotype

Genes annotated directly (1):
- EMILIN1 (elastin microfibril interfacer 1): IAGP from ClinVar; IAGP from OMIM; IAGP from ClinVar PMID:25741868
